# beta-catenin destruction complex disassembly

Organism: Macaca mulatta
Source: Gene Ontology annotations
Aspect: biological process
Evidence codes: IEA electronic annotation

The disaggregation of a beta-catenin destruction complex into its constituent components.

Genes annotated directly (1):
- SMAD7 (SMAD family member 7): involved in, IEA

Identifier: GO:1904886
Synonyms: APC-Axin-1-beta-catenin complex disassembly; Axin-APC-beta-catenin-GSK3B complex disassembly; BDC disassembly; beta-catenin degradation complex disassembly; dissociation of beta-catenin degradation complex
Parent terms: is a protein-containing complex disassembly; part of canonical Wnt signaling pathway
